# epithelial cell differentiation involved in mammary gland alveolus development

Organism: Bos taurus
Source: Gene Ontology annotations
Aspect: biological process
Evidence codes: IEA electronic annotation; ISS sequence or structural similarity

The process in which a relatively unspecialized epithelial cell becomes a more specialized epithelial cell of the mammary gland alveolus.

Genes annotated directly (2):
- FOXB1 (forkhead box B1): involved in, ISS; IEA
- ID2 (inhibitor of DNA binding 2): involved in, ISS; IEA

Identifier: GO:0061030
Parent terms: is a mammary gland epithelial cell differentiation; part of mammary gland alveolus development
